PDX1 (pancreatic and duodenal homeobox 1)
Homo sapiens, ChEA3 tissue library, hematopoietic

Content: genes co-expressed with the factor in samples of this tissue

Co-expressed genes (300):
PRELID3BP7, ZGPAT, IGKV1OR9-2, MTREX, USP25, RPS3AP52, HNRNPA3P4, SLC43A1, AC079248.1, SPSB3, HNRNPLL, GOLPH3L, RPL23AP95, IL4, GM2AP2, AC090453.1, HNRNPA3P5, RP1-276J11.3, RP11-21C4.5, YAP1P2, RP11-96J19.4, TSPY1, NDUFB2P1, AC010141.1, IFNA12P,
RP5-1033H2.1, OR1M4P, AC079448.1, RP11-13A1.2, RP3-400B16.2, IFNA6, MED28P4, TMCC1P1, UTP25, PRSS36, IPO7P2, SLC17A3, CTB-134H23.3, IFNA8, RP11-234B24.5, CTB-60E11.11, KRT39, HNRNPA3P3, ZFP64P1, SLITRK3, PRRG1, RPS3P1, CBLIF, SDK1, FGF11,
TRMT112P6, CTIF, RP11-412B14.2, RP11-18B16.1, RP11-690I21.3, UGT2B25P, RPL21P9, OR4G3P, RP11-609L23.2, NINJ2, THAP12P9, PIWIL1, RP11-324E6.4, HOXC12, NIFK, C20orf202, TMCO1, RP11-487E1.2, AC009237.2, RP11-235G24.2, VN1R64P, OLIG3, VN1R90P, DDX12P, AC009541.1,
RP11-60C6.6, ZNF155, OR5C1, RP11-613F22.7, FAM124A, MTHFS, RP11-492C2.1, FAM133CP, PNCK, CTD-2194F4.2, OR7E87P, SOCS5P2, RP11-542C16.2, AC111200.2, MTND4LP25, RP11-1360M22.10, AC007967.3, RP11-640A1.4, RP11-468N14.10, RP11-615I16.1, AC063976.1, OR6F1, GOT1L1, FAHD2P1, HNF1B,
AC005105.2, RP11-95P2.4, KRT18P32, MYO3B, TRAJ23, CFAP61, LDB3, AC004840.8, HNRNPA3P10, HSPA8P17, RP11-162I7.2, DTWD1, RP11-364B6.2, PRAMEF32P, HSPA8P20, ATP5MC2P4, TRAV9-2, IGFL4, TMIGD1, ANKRD27, PNRC1, CTB-14A14.2, AC132008.1, GRAMD1A, ZFAND1,
BICDL1, HORMAD2, RP11-486E2.1, RP11-304C12.4, ZFYVE26, ARMCX6, MRPS18BP1, CABCOCO1, RBM46, SLC9A3P3, PAICSP6, RP11-613F7.1, OR51N1P, ZKSCAN8P2, FAM197Y4, RPL31P33, TRBV26, OR4H12P, NANOG, ZSWIM5P1, TTBK1, AGMO, BAG2, RP11-428J1.2, RP11-313C15.2,
FGFR1OP2P1, KRT8P47, CDKN1C, LYPLA1P1, RP11-407N17.3, ECHDC1, FAM166AP1, GSTA3, CTD-2550O8.7, RP11-212J19.1, TTTY25P, TCP11X3P, CTD-3107M8.1, RP3-431P23.2, RP3-481F12.1, SH2D3C, GUSBP1, RPL35P4, BICD1, HSPE1P25, ZNF765, FTH1P26, ZFP41, THADA, MAGEE2,
RP11-397G17.1, CTD-3051L14.13, BAGE2, NIBAN1, RP11-467J12.3, RP1-263J7.2, HNRNPA3P12, AC004813.1, RP11-167P22.5, RP11-60C6.5, BSCL2, AC139712.2, RP11-189G24.2, EIF3KP1, TUBAP4, NR1H5P, PTPRR, HAUS1P3, SMR3B, ABTB2, MTND4P1, PKD1L3, RP11-415K20.1, RP11-731J8.1, REP15,
AC008280.1, CTD-2619J13.1, CARD18, PLA2G2C, LRIG2, PCDHB17P, BOLA3P1, OSBPL7, MTND2P29, MUC7, CEP112, RP11-356O24.1, GGTLC5P, RP11-563H6.1, DPY30, RFX4, RP11-567G24.1, KLF18, DEFA7P, RP11-124D2.7, PROP1, CTD-3187F8.15, RP11-113A11.1, SS18L2P2, OOSP1P2,
AC004899.3, CTD-2557P19.4, ATP5MKP1, HMGB1P20, UCMA, RP13-395E19.2, ARL4AP2, C1QL2, EEF1DP8, RPL21P41, CCDC57, RPL21P3, RUMY4, MAGIX, GGT8P, RP11-696F10.1, KRT18P4, RPL21P18, CBFB, AC062016.1, SBF1P1, TSPY4, CTD-2028E8.1, FNBP4, LRRC2,
PUS7L, KCNB1, ATP6V0A1, ALKBH6, SEPTIN7P7, SYT6, TFG, UCP3, EXTL2P1, ALOX15P2, DZIP1, IL40, ZNF215, RP11-392P7.1, RPL5P8, RHO, TOGARAM2, RPL21P67, RP11-449H3.1, STX16-NPEPL1, GPR153, AC104389.32, CAPN12, NSL1, RP11-508N12.3,
ITPRID1, A2ML1, RCC2P6, CD28, SMIM20, CNTNAP3B, RPL23AP57, AGGF1P4, GTF2IRD2P1, STIL, NXF4, RP11-787D11.1, ACVRL1, PDIA5, SLC6A14, KANK3, IL21, PRAMEF31P, PABPC5, RP11-372E1.7, STIM1, RPL17P35, RP11-440L16.1, CLDN3, DEPDC4
